Organism: Homo sapiens
Source: ChEA3 tissue library, prostate
Content: genes co-expressed with the factor in samples of this tissue

Co-expressed genes (300):
APLP1, LMX1B, CBX8, CBX4, F8A3, UFSP1, CSAG3, EEFSEC, RNF208, MAPK8IP1, ECH1, DGKQ, VCX, RBBP8NL, FAM174A, PLPPR2, HOXC13, PLEKHB1, SCAND1, R3HCC1, RAB3A, RIBC1, RP11-71B7.1, DYRK1B, THAP8,
LRRC73, RP11-738O11.13, ZNHIT2, MACIR, SDSL, ABCD1, AC007325.4, IRX2-DT, MOSPD3, RPL29, CSAG1, RAB6B, PLCH1, TPPP, ODAD3, NKIRAS2, EFNA3, NFKBIL1, NLGN4X, STBD1, DIRAS1, PRR7, CHLSN, VPS37D, KDM6A,
TP53TG3, PARD6A, CDK20, REPIN1, FAM50A, DHRS13, ZIC2, LDOC1, SPATA20, RNF187, RETREG1, CYP2C19, PEX39, RNF224, GSC, ABCA2, MB, LDHD, EDA, MAGEE1, CYP2C18, CYFIP2, RP11-364B14.3, EIF2AK1, FNDC10,
LRFN1, ADGRL1, TMEM120A, SSC4D, HCN2, ZNF775, CYB5D2, CCDC121, TMEM59L, PDZD4, PQBP1, LMO4, NUDT16L1, PAX1, CHPT1, SYNE4, PYM1, GRB10, MXD4, PRKD1, PAK4, GAMT, CCDC87, STUB1, YWHAE,
CYSRT1, TADA2B, CASKIN1, PDX1, ZNF703, PIK3R2, ATP6V0E2, PEX11G, MYADML2, PHYH, HOXC6, STK32C, MRPL41, MAGEF1, BEX3, RBM15B, DUX4L37, PIERCE1, SLC43A2, KLHL32, NALF2, SOX12, DEAF1, RGS9BP, GDI1,
KIF3B, SEPTIN3, PACSIN1, HAGH, DPP7, PTK2B, YIF1B, CYREN, GATA2, DBN1, PNMA6A, CKB, IRF5, EVI5L, GYG2, C19orf81, TTLL1, SREBF1, PWWP2B, METTL27, TPI1P2, GARIN5A, TAF7, GNB2, ETV2,
CSPG5, SMKR1, SEPTIN5, MAFB, GLTPD2, YAP1P1, PCCB, NDUFAF3, SEZ6L2, TGFBR3L, UBQLN2, MLST8, ASPHD1, ARF5, ABCA3, SPIN2B, ZNF815P, NKX3-2, EEPD1, CYP2C9, LRPAP1, OGDH, NIPSNAP3A, MLLT1, TRAF4,
ZNF777, SMPD1, TUT1, TIGD3, ENDOG, GRINA, HPR, ZNF497, XAGE1A, BP-2171C21.6, MAGEA6, USP54, AL358852.1, XAGE1B, MYRIP, PMS2, HSD17B8, HTR2C, SLC25A11, GET4, CASTOR1, TP53TG3B, PEX16, EN2, FIS1,
GATD3, RETSAT, PPFIA2, EEF1DP4, LAGE3, DUX4L35, RHBDD2, RNF113A, MKRN9P, ZKSCAN4, POU4F1, SLC34A3, OXLD1, ITPRID2, C19orf73, LYPD8, PODXL2, ANKRD24, SNTA1, TMEM25, NHERF1, SOWAHB, GDF1, HEXIM2, CERS1,
FAM174C, NDUFB4, SH2B2, ZNF282, MPP2, EXOC3L1, INTS15, PPDPF, ABCF3, MTND4P20, CEP131, TRAM1L1, LPCAT3, AC003006.7, BARD1, RP11-266L9.4, NIPSNAP1, TKFC, ENTREP2, MAGEA3, GTF2H2, PCYOX1L, APEH, MRFAP1, TPRN,
KRTCAP3, TLCD1, TMEM63C, ACY1, C11orf71, EEF1A2, RP11-178C3.1, RP11-1109M24.15, MAGEA2, HOGA1, VMO1, MAGEA2B, TP53TG3F, RP11-548K12.3, TLE6, AF131216.1, NAP1L3, F12, SERF1B, NOA1, ATP6V1F, RPL15, MAST3, DPCD, TBCA,
PRDX2, FAM120AOS, XPC, CLBA1, CFAP184, ADCK2, RAMP1, C8orf82, RBM10, GABRB3, HDAC11, AJM1, BRD2, C16orf96, LANCL2, ZSCAN21, VCX3A, HSD17B1P1, GDF9, C11orf98, FOLH1, ATP6AP1, KIF1A, AP1M2, MED29

Transcription factor: ZNF467 (zinc finger protein 467)
